Organism: Drosophila melanogaster
Source: FlyBase phenotype annotations (phenotypic class, or the anatomical structure affected)
Further genes annotated only to more specific terms: 1958

Genes whose perturbation gives this phenotype (1):
- Stat92E (Signal-transducer and activator of transcription protein at 92E): Stat92E<HJ> PMID:9032284

Phenotype: adult segment
Segment of the adult.
Identifier: FBbt:00003006
Parent terms: is a segment; part of adult
Child terms with annotated genes: adult head segment (266); adult thoracic segment (1547); adult abdominal segment (184); adult neuromere (400); adult segment anterior compartment (5); adult segment posterior compartment (2)
